Pneumonia
Homo sapiens, Enrichr library DisGeNET

Set type: genes associated with a disease
Resource: https://www.disgenet.org

Genes (496):
ITGA5, MAPK1, PRMT1, ELN, IL7, LSP1, ECE1, SEMA4A, SCAF11, SLC27A5, CFB, DNAI1, GPRC5A, WNT4, PR@, POLDIP2, IL23A, MIP, UBAC1, RAG2, SLC35A1, IRF6, MASP2, NIPBL, MAPK3,
CHIA, IL10, GRAP2, SCGB3A2, F2R, ANXA5, ACKR1, ACE2, TSLP, FCGR2C, TRPA1, CYLD, FOS, SELP, MIF, IL1R1, SIRT1, ICAM1, HSPA1B, PLAU, HSPD1, GDF15, NFKB1, AGT, CEL,
NTF3, BRCA1, CD2, FCGR1A, MOK, ACE, TEK, IL18, PARP1, PIAS1, ETS2, PTGS1, JUN, GNE, CDC42, CX3CL1, ITGAX, FST, CARD11, FXN, MYLK, SMPD2, CYBB, MICE, TLR3,
MBL2, NOS2, MIR127, CXCL1, NEO1, SCGB1A1, NFKBIA, GSTP1, S100A1, CCL4, ITGAE, CCL8, FGG, MT-CO2, ISG20, ALOX5, CCR9, FGF7, IL33, ABCF1, MS4A1, ENTPD1, STAT3, S100A9, HSPA1A,
IL2RA, CXCL10, AHSA1, PLEKHA7, CD19, HIF1A, ITGA4, SFTPD, IL1RN, TRAF1, C5AR1, ASCC1, TLR5, IL17D, TIMELESS, PTAFR, CLOCK, PINK1, OSM, MCL1, GSTM1, IL6ST, COX8A, TLR6, CTSK,
VEGFA, BDNF, CTSG, JUND, S1PR1, ICOSLG, SLC29A2, VCP, GZMB, NLRP12, APOE, LPA, BRCA2, IL27, ATG7, MT1E, FBXO15, ALOX12, CEMIP, REG3A, MMP12, SLC52A2, LAMC2, AKT2, ZC3H12A,
CD14, TREM1, MYDGF, NFKB2, NFATC2, SLC29A1, ELANE, LRPPRC, CRLF2, CD274, RPAIN, MBL3P, CXCL2, TRIM69, F11, RNF19A, LCLAT1, CXCL13, ROS1, CCL20, FCGR2A, IL1A, NBR1, KLF4, CLEC6A,
DUSP1, APRT, CCR1, MT-CYB, S100A12, LY96, RAG1, HP, AIMP2, GCLM, JAM3, MPO, NINJ1, MCAM, CXCR2, CENPC, TNFRSF11A, TNFRSF1A, MMP13, CD86, BMP1, IL16, PIK3CG, IL21R, CXCR4,
MAPK8, SPP1, PWAR1, SARS1, JUNB, DNMT3B, TNFRSF1B, CXCL9, CCL5, TLR2, AD14, TGFA, NOD2, ABCA3, CCL19, AHR, ATXN7, PTGDS, ITGAV, TICAM1, IKBKB, PLA2G1B, ATF3, BMP4, PDE4A,
MIR29C, ADORA3, MRC1, IL5, FOSB, CFHR1, ITGB2, CXCL8, FOSL1, PTGDR2, FEV, HPGDS, GCLC, PDE7A, CCL26, NR1I2, PTGS2, HGF, NFE2L2, ADA, LCN2, IL13, UCN3, TNFRSF25, ADAM8,
IL2RB, ALOX15, RAP1B, TNF, IL25, HCCS, SELPLG, ARHGEF5, ARHGEF2, PLG, MTOR, IRAK3, FCGR2B, FCGR3A, FOXP3, CCL17, TGFB1, CD68, KLF2, RBM45, IL4, PLA2G4A, CCL24, TXN, TERT,
ANGPT1, TFPI, CR2, LOC102723996, HMOX1, NR0B2, IL17A, CCDC22, SLC9A6, PTPN6, IFNA1, SLC11A2, APOA1, LCT, CYP2E1, MAPK14, RNASE3, ADAM17, TP53, HLA-DPB1, IFNG, CCR3, RNF125, BUD23, SESN2,
IRF7, CCL18, ESAM, TNFRSF13C, F3, C3AR1, RPS19, TNFRSF6B, PRCP, IL5RA, IL15, VASP, NOS3, ACKR3, TIMP1, SELL, CCR8, CD81, RMRP, COPD, SGCG, TNFRSF8, CHD7, NELFCD, GABPA,
CCL2, MEFV, SMOX, FOXF1, PGPEP1, SOCS3, CXCL5, RETNLB, MMP3, PIK3CB, POMC, TLR4, TRBV20OR9-2, ITCH, ACP5, GATA3, CCL22, TLR9, VCAM1, IL6, SLC35C1, HMGB1, SEMA7A, PRKCD, PF4,
ARHGEF7, EMP1, MT-CO1, CYP1A1, IRF3, TYMS, LGALS9, IL2, MUC2, CRP, CXCR3, FOXO3, DOCK8, TNFSF12, NAMPT, TIRAP, PLXNC1, CD40, ZAP70, TNFSF4, CCR6, NLRP3, SLC52A1, BIRC3, TTF1,
CCL11, IGF1, TNFSF10, EPG5, HSPA4, SFTPC, ACTA1, TNFRSF13B, PARP9, CCL7, FER, OFD1, PHLPP2, GZMA, IFNA13, CSF2, LRBA, PEBP1, PPARG, IL1R2, LIG4, CASP8, XPR1, SYK, CASP1,
LARP1BP2, IL9, PIK3CA, PIN1, GSTT1, IL2RG, CCL3, CLEC7A, JAK3, SFTPA1, CXCL12, ATP4A, IRAK4, RLFP1, ZBTB24, MMP9, CAV1, LTB4R, NR3C1, PLAT, NKX2-1, RNU6-392P, BCL2, CFTR, DECR1,
S100B, SFTPB, FABP5, CD44, VIP, VIM, RAB9A, CCL13, SGPL1, CREBBP, IL7R, FOXM1, C3, CHUK, NRP1, PROCR, NLRC4, VIM2P, ICOS, BTK, IL1B, DHPS, IL22, BLNK, CRLS1,
AOC3, CFH, MS4A2, PGF, LPAR2, CCR2, MMP8, SFTPA2, C1QBP, MYO18A, FCGR3B, MUC5AC, F2RL1, PIK3CD, VDR, ADORA2B, TAGLN, BAX, AGER, LPAR1, DHFR, ADORA2A, CD40LG, DEFB4A, DEFB4B,
PRSS2, ATP12A, CRK, MORF4L1, DCLRE1C, SELENON, AKR1B1, AOC2, HSPA14, HLA-DRB1, SERPINE1, ID2, CSF3, ADRB2, HAVCR1, ALDH7A1, MYD88, PDCD1, APC, PNP, HSPA5
